Organism: Danio rerio
Source: Alliance of Genome Resources disease annotations
Evidence codes: IEA electronic annotation

Associated genes (1):
- smarcc2 (SWI/SNF related BAF chromatin remodeling complex subunit C2): implicated via orthology, IEA based on SMARCC2 (Hsa)

Disease: Coffin-Siris syndrome 8
A Coffin-Siris syndrome characterized by variable degrees of impaired intellectual development including speech impairment, hypotonia, feeding difficulties, and behavioral abnormalities and variable occurence of other dysmophic features that has material basis in heterozygous mutation in the SMARCC2 gene on chromosome 12q13.
Identifier: DOID:0112367
Synonyms: CSS8; SMARCC2-RELATED BAFOPATHY; SMARCC2-RELATED CONDITION
Parent terms: is a Coffin-Siris syndrome
